# ZNF658 (zinc finger protein 658)

Organism: Homo sapiens
Source: GTRD 20.06
Method: at least one ChIP-seq meta-cluster of the factor in the promoter, -1000 to +100 bp from the transcription start site

Bound genes (4):
STAT6, CPN2, ENSG00000249898, ENSG00000225760
